ARHGEF10 (Homo sapiens): relations recorded in curated interaction databases

ARHGEF10 interacts with ALK (IntAct/BioGRID) [PMID 35384245]; ARHGAP31 (BioGRID) [PMID 32203420]; ARHGEF10L (IntAct/BioGRID) [PMID 32203420, 33961781]; ARHGEF39 (IntAct/BioGRID) [PMID 32203420]; BAG2 (BioGRID) [PMID 33961781]; BAG5 (BioGRID) [PMID 33961781]; BET1 (IntAct/BioGRID) [PMID 29568061]; CASP14 (BioGRID) [PMID 32203420]; CCDC88A (BioGRID) [PMID 26186194]; CD2AP (BioGRID) [PMID 22863883]; CDC42 (BioGRID) [PMID 32203420]; COPG1 (BioGRID) [PMID 22863883]; CRK (BioGRID) [PMID 33961781]; CXADR (BioGRID) [PMID 34079125]; DCTN2 (BioGRID) [PMID 34079125]; DHFR2 (BioGRID) [PMID 34079125]; DNAJB1 (IntAct/BioGRID) [PMID 32203420]; DNAJB11 (BioGRID) [PMID 32203420]; DNAJB5 (IntAct/BioGRID) [PMID 26186194, 28514442, 33961781]; EEF1AKMT3 (BioGRID) [PMID 33961781]; EPHA2 (IntAct/BioGRID) [PMID 35384245]; FBXW7 (BioGRID) [PMID 33658012]; FGFR1 (IntAct/BioGRID) [PMID 35384245]; FGFR4 (IntAct/BioGRID) [PMID 35384245]; FHL3 (BioGRID) [PMID 32296183].
ARHGEF10 interacts with GGH (BioGRID) [PMID 33961781]; GJA1 (BioGRID) [PMID 34079125]; HECTD1 (BioGRID) [PMID 33711283, 33961781]; HMGA1 (IntAct/BioGRID) [PMID 30021884]; HNRNPH1 (BioGRID) [PMID 26760575]; HOOK3 (BioGRID) [PMID 33961781]; HSPA12A (BioGRID) [PMID 33961781]; HSPA12B (BioGRID) [PMID 33957083]; HSPA8 (IntAct/BioGRID) [PMID 29568061, 33961781]; HSPB8 (BioGRID) [PMID 33961781]; ICAM1 (BioGRID) [PMID 33961781]; INF2 (BioGRID) [PMID 33961781]; KIF3B (IntAct) [PMID 19635168]; KLHL14 (BioGRID) [PMID 33961781]; LAMTOR1 (BioGRID) [PMID 34079125]; MICB (BioGRID) [PMID 33961781]; NTRK1 (IntAct/BioGRID) [PMID 35384245]; NTRK2 (IntAct/BioGRID) [PMID 35384245]; NTRK3 (IntAct/BioGRID) [PMID 35384245]; PAICS (BioGRID) [PMID 33961781]; PDGFRB (IntAct/BioGRID) [PMID 35384245]; PIK3R1 (IntAct/BioGRID) [PMID 32203420]; PLEKHG7 (BioGRID) [PMID 33961781]; PRDX3 (BioGRID) [PMID 32203420]; PSME4 (BioGRID) [PMID 22863883].
ARHGEF10 interacts with PTRH2 (IntAct/BioGRID) [PMID 26186194, 28514442, 33961781]; RAB11A (BioGRID) [PMID 34079125, 37232246]; RAB35 (BioGRID) [PMID 34079125]; RAB3B (BioGRID) [PMID 34079125]; RAC1 (BioGRID) [PMID 32203420]; RFXANK (BioGRID) [PMID 33961781]; RHOA (BioGRID) [PMID 32203420]; RNF31 (IntAct/BioGRID) [PMID 26186194, 28514442]; ROR2 (IntAct/BioGRID) [PMID 35384245]; RSPRY1 (IntAct/BioGRID) [PMID 26186194, 28514442, 33961781]; S100A8 (IntAct/BioGRID) [PMID 32203420]; SART3 (BioGRID) [PMID 22863883]; SETD2 (IntAct/BioGRID) [PMID 26186194, 28514442, 33961781]; SF3B3 (BioGRID) [PMID 33961781]; SFN (IntAct/BioGRID) [PMID 36931259]; SPSB2 (IntAct/BioGRID) [PMID 26186194, 28514442, 33961781]; SPSB4 (BioGRID) [PMID 33961781]; SSBP2 (IntAct/BioGRID) [PMID 28514442, 33961781]; STIP1 (BioGRID) [PMID 32203420]; STX6 (BioGRID) [PMID 34079125]; STX7 (BioGRID) [PMID 34079125]; STYK1 (IntAct/BioGRID) [PMID 35384245]; SUGT1 (IntAct/BioGRID) [PMID 32203420]; SWSAP1 (IntAct) [PMID 31665741]; TGOLN2 (IntAct/BioGRID) [PMID 29568061].
ARHGEF10 interacts with TIAM1 (IntAct) [PMID 35914814]; TIPARP (BioGRID) [PMID 35439318]; TRIM67 (BioGRID) [PMID 36215168]; UBXN6 (BioGRID) [PMID 33961781]; VASP (BioGRID) [PMID 34079125]; VIRMA (BioGRID) [PMID 29507755]; WDR48 (IntAct/BioGRID) [PMID 19615732]; ZNG1C (IntAct/BioGRID) [PMID 26186194, 28514442, 33961781]; ZYX (BioGRID) [PMID 34079125].